# enzyme inhibitor activity

Organism: Drosophila melanogaster
Source: Gene Ontology annotations
Aspect: molecular function
Evidence codes: IBA biological aspect of ancestor; IDA direct assay; IEA electronic annotation; IGI genetic interaction; ISM sequence model; ISS sequence or structural similarity

A molecular function regulator that reduces a catalytic activity.

Genes annotated directly (8):
- MYPT-75D (Myosin phosphatase targeting subunit 75D): enables, IBA
- Gmppa (GDP-mannose pyrophosphorylase A): enables, ISS (has input Gmppb)
- osi (orsai): enables, IGI with UniProtKB:Q6IPR1 (has input wal) PMID:36266680
- Sfp33A3 (Seminal fluid protein 33A3): enables, ISM PMID:18666829
- Mbs (Myosin binding subunit): enables, IBA
- ECSIT (ECSIT): enables, ISS (has input Egm)
- CG5639 (uncharacterized protein): enables, IEA
- Kdm5 (Lysine demethylase 5): enables, IDA (negatively regulates histone deacetylase activity; has input HDAC1) PMID:19114561

Further genes annotated to more specific terms (153):
sty, Kal1, CG30203, Spn27A, IM33, CG17124, Spn42De, CG9123, CG30496, Spn55B, CG42460, Tep3, CG42828, Spn43Ab, CG14408, Pka-R1, CG8066, CG6380, CG2816, Spn42Da, Mcr, CG15721, Sfp24Bb, CG31515, dap,
Acp62F, CG42713, CG31609, nec, CG34276, endos, trbl, CG17380, Sfp24Bc, uri, CG43703, Oda, Pka-R2, CG4497, CG3513, Sfp23F, CG8060, CG15418, CG31778, Cow, CG42823, sws, Spn88Eb, CG42716, CG43165,
CG43145, Oatp33Ea, Cys, CG12608, Spn75F, Kaz-m1, CG45011, CG31704, I-2, CG13748, Spn43Ad, mnb, CG13694, Tep1, Kaz1-ORFB, CG7906, Ppn, Spn43Aa, cer, EndoGI, Tep4, Rca1, CG1077, fat-spondin, Spn53F,
Spn42Dd, CG16704, Spn42Db, CG14298, Spn47C, CG42717, Reck, Spn28F, Spn88Ea, CG42464, Acp24A4, CycG, CG30197, CG10031, Spn28Dc, Mon1, Sfp24C1, Spn28B, CG12620, CG42538, Spn77Ba, pcs, Oatp58Dc, CG42537, REG,
Drep1, Oatp33Eb, CG34280, Wee1, CG31777, CG11180, CG43350, PI31, Oatp30B, Hasp, CG13994, axo, Diap1, Oatp26F, CG42486, NiPp1, CG44008, Tep2, I-t, CG30046, Sfp24Bd, Fs, Tap42, CG7695, rpr,
Spn38F, Sfp24Ba, CG42465, Spn28Da, CG15369, CG12716, CG14933, magu, CG17739, CG16713, CG42827, I-3, CG45012, BI-1, CG32354, Oatp58Da, par-6, Spn42Dc, CG42467, CG42798, Hexim, Timp, CG31313, CG34454, l(2)gl,
Diap2, CG8441, CG3604

Identifier: GO:0004857
Parent terms: is a enzyme regulator activity; is a molecular function inhibitor activity
Child terms with annotated genes: ornithine decarboxylase inhibitor activity (1); telomerase inhibitor activity (1); kinase inhibitor activity (17); phosphatase inhibitor activity (13); peptidase inhibitor activity (116); ubiquitin-protein transferase inhibitor activity (3); nuclease inhibitor activity (3); guanyl nucleotide exchange factor inhibitor activity (1)
